microRNA set: Fbxw11
Species: Mus musculus
Database: miEAA, miRTarBase mature

microRNAs (3):
- mmu-miR-181a-5p
- mmu-miR-9-5p
- mmu-miR-26a-5p
